Organism: Rattus norvegicus
Source: Gene Ontology annotations
Aspect: molecular function
Evidence codes: IEA electronic annotation; ISO sequence orthology

Genes annotated directly (1):
- Trim24 (tripartite motif-containing 24): enables, IEA; ISO

GO term: histone H3K23ac reader activity
A histone reader that recognizes a histone H3 acetylated at lysine 23.
Identifier: GO:0140118
Parent terms: is a histone H3 reader activity
